Chaetodipus californicus: curated Gene Ontology annotations
Source: UniProt-GOA
Evidence codes: ISS sequence or structural similarity

mitochondrial inner membrane (cellular component, GO:0005743)
- MT-CYB (Cytochrome b): located in, ISS
